# cone-rod dystrophy 20

Organism: Rattus norvegicus
Source: Alliance of Genome Resources disease annotations
Evidence codes: IEA electronic annotation

A cone-rod dystrophy that has material basis in homozygous or compound heterozygous mutation in the POC1B gene on chromosome 12q21.

Associated genes (1):
- Poc1b (POC1 centriolar protein B): implicated via orthology, IEA based on POC1B (Hsa)

Identifier: DOID:0111026
Synonyms: CORD 20; CORD20; POC1B-RELATED CONDITION; POC1B-RELATED DISORDERS
Parent terms: is a cone-rod dystrophy; is a retinitis pigmentosa
